mRNA_NANOG_19796622
Homo sapiens, Harmonizome dataset ESCAPE Omics Signatures of Genes and Proteins for Stem Cells

Study: PMID:19796622
Set type: PubMedID
Association: gene-PubMedID associations by PubMedID of publication reporting gene signature
Measurement: association by data aggregation

Positive association (532):
SHISA2, TNS4, PIGT, KLB, DUSP14, MRAS, ZMYND10, CACNG4, LNX1, POU3F2, TCF21, LPAR2, CACNG8, RALY, ADCY5, NECTIN4, TFEC, UPK3BL1, MTCL3, ASTN1, CELF3, ABCC3, PRSS35, PRDM13, C3orf70,
GGT5, CHMP4C, FLRT2, ADM2, SOWAHB, DLEU7, ZNF583, KLK3, CLDN3, PBLD, KPNA7, RASD2, GIP, FGF3, LRP5, GPR37L1, UOX, CDKN2A, POF1B, PLXNC1, CLTC, CITED4, STK32C, PODN, LY6K,
CHCT1, ESX1, NTM, TIPE3, FLRT1, SORCS2, CFAP91, CPLX4, GGT1, ALOX12P2, VSTM2L, SPNS3, FAM53B, KRT17, HR, CPED1, EPB41L4A, RRAS, FGL2, TMEM171, OR10H3, NLRX1, CFAP144P1, SGCA, GPR17,
ASB16, SGMS2, APOB, NOS3, LY6G5C, RGS5, S100A14, FBLN7, NUAK1, FBXO44, DUSP18, MST1R, AHNAK, NUP62CL, ITGBL1, IRF5, PLA2G12B, PRPH, RGN, SPEG, SERPINB1, PDZK1, VGLL1, LRRC8E, FREY1,
LETM2, LILRB4, HPCAL4, USP46, LMAN1L, ADCYAP1R1, VPS37D, GMNN, FGFBP3, LURAP1, INHBB, WNT3A, IGFBPL1, PLEKHG3, CCDC73, KCNAB3, SH3D19, TTYH2, GCNT3, PTPRT, TGM1, KCNQ4, HSPB7, MYOF, KRT16,
SCGB1C1, MORC4, PLA2G2E, SERPINB10, OR2G6, SLC25A24, CCNA1, VSIR, IGFBP7, PRSS46P, TCF23, INSYN1, KHDC1L, COL5A3, TTLL3, TAF15, PGLYRP1, SLC15A1, RSPO2, ISLR2, PADI6, GAST, KIAA1549L, EHF, FSD1L,
LTB4R2, FBXW10, KCNJ12, FOXN4, MISP, EPHX3, GALNT16, ALOX15, CAPG, C3orf80, RNF180, SYNDIG1, PLEKHG6, COX8C, A2M, FAM229A, SMPD3, TTC9B, HSD17B11, FGD6, PHKG1, KCNS3, ADAMTS3, TSPAN1, BRSK1,
CYP4F12, SLC35G2, MCMDC2, GZMH, TCEAL5, RSPH6A, HESX1, SFRP5, SUSD1, SLITRK5, TEAD4, KIRREL1, RCSD1, LRRN3, CRYBA4, REN, ADCY4, MYBL2, PDE9A, PLA2G4E, GJB3, NAALADL1, SCN2B, KLK10, PPP2R2C,
MPST, CBLN1, KLHL29, SAPCD1, OTOP2, ADAM12, SORBS2, CLEC2L, CSF3R, FASLG, SCGN, CCDC154, BSN, GRIN1, MATN3, CXCL5, CFAP206, LTB4R, FAM181B, TAGLN2, PMFBP1, MUC4, SLC38A7, GPR142, CRYGN,
APOL2, HKDC1, PROM2, NNMT, TMEM255B, RIPPLY3, IRGM, SOX17, GPR20, ARHGAP6, SLC36A3, ECEL1, SACK1F, RFLNA, ATXN7L3, VSTM5, MESP1, POU2F3, MTM1, APOBEC2, TESC, PYGL, TMEM179, GPR83, ERV3-1,
CRYAA, LAMA4, CD79A, PIWIL1, NEXN, FLJ22184, CALML5, GCM2, NLRC3, ERBB3, SPINK2, THEMIS, CAGE1, FGFR4, FBN2, SLC36A2, KIAA0408, TSPAN32, IKBKE, CLIC5, POPDC3, DSCAM, DNAH9, TNFRSF11B, IDO1,
SLC34A2, MAJIN, FXYD4, NPR3, STPG1, SHANK1, HID1, DTX1, FAM89A, IL6R, AOC3, RAP1GAP2, CHRNB2, NOTCH4, SLC32A1, PCP4, GLIPR1, KRT79, POU5F1, DEFA5, CEACAM20, LONRF2, C7orf57, AFAP1L2, SLC5A1,
CAMK2A, TTC28, MBOAT4, FJX1, KRT6A, PZP, ADORA1, BBS2, NMNAT3, CRABP2, BIN1, PRSS47P, HAUS6, NPPC, ENO3, BACH2, TATDN2, IL31, SNED1, PRUNE2, CES5A, AKAP3, KCNJ4, SLC8A1, KCNQ2,
MYL7, HSPB2, SLC30A10, CDH3, H3C2, CYSRT1, LGR5, RCN1, PIRT, ARHGEF15, MDGA1, VGLL2, NEK5, ADIPOQ, MMP15, LANCL3, EOMES, CRYM, H2BC3, PARVB, ADAMTS7, GATA4, CFAP157, PRMT8, LSM14B,
TRIB1, KRT23, ADAM29, KIF26B, TSHB, SLC6A13, SOX7, OAS1, TMEM108, ZBTB32, SIK2, PELI2, ANKRD33B, NHERF4, CAMK1D, MANSC4, ST8SIA6, HMCN1, WNT5B, HMX3, SRPRA, KDELR3, RND1, ATG4C, PCOLCE,
CACNA2D3, ERC2, BDKRB2, OAS2, ZC3HAV1, RASD1, SLC27A5, CHTF8, SLC22A15, ASGR2, KCNC2, ACSL6, VWA2, ANO1, ZC3H12A, COL13A1, CDHR5, CRYGB, B3GNT4, MYO5B, DCHS1, LAG3, ACP5, PRPH2, JHY,
ISX, PSAP, SLC41A2, LMO2, CYP27B1, ADRB1, USHBP1, GATA6, NRG1, SLC25A42, EVX1, SLC51A, LOC102723903, TRIM7, ZP3, FBXO17, MYL4, AGO4, PROK2, MAGEA9, PANX1, UBASH3B, HMX2, ENTPD3, LIF,
SCN9A, C9orf152, FAM81A, PLAUR, VEGFA, CHRNA1, IL34, RASSF10, KCNE2, MALL, WFDC2, SLC22A20P, C11orf52, SMAD6, HS3ST6, LOXL4, SLC44A3, NCCRP1, TNFSF15, ABCB11, C16orf89, PIANP, MACROD2, VWA1, CD79B,
RAB27A, DRC1, MOB3C, GAP43, DAPL1, GSX2, ABHD14B, GCHFR, CDH17, PKD1L3, EMP1, CHST8, PYY, LSAMP, GJB4, PALMD, ARL6IP5, RNF222, AMN, SORL1, MFSD6, TCP11X2, NFE2L3, STON1, CPLX3,
TRIM16, DRAM1, TGM6, STK10, DIXDC1, TNIK, WNT16, GSG1, FABP4, ATP12A, B3GALNT1, TCIM, MFRP, BAAT, SMARCD3, ALDH1A3, JAKMIP1, KCNIP2, CHST13, SHE, COXFA4L2, CABP1, SLC44A1, SH3TC2, GPM6A,
PCDH20, DKK1, ATP2B2, DRC5, RTL5, CPVL, FIBIN, TMEM63C, B4GALNT1, GJB5, HPCA, XPNPEP2, RFX6, FAM3D, ADAM11, ADGRF5, POGK, CA8, OR52A1, GJA4, KIT, ARMC2, ARHGAP30, SLC16A5, SOCS7,
BAALC, RUFY3, ADRA2B, SOX3, PRPF19, SNAI3, KHDC3L

Negative association (254):
FCRLB, MYO3A, IL10, GABRA1, MICAL2, INPP4B, CPA1, MYH11, ATOH1, CTHRC1, HOXC4, VWA7, SCGB3A1, CA3, TBX4, PROX1, S100B, P2RX2, OR52B4, FREM2, IGSF10, MS4A14, OTX2, RTP3, SLC25A21,
ADH1A, PNPLA5, SALL2, USH1C, PCDHGB6, SALL3, GABRB3, SMIM24, SLC9A2, CFAP276, TRH, PKIA, UBE2DNL, KRTAP4-4, CLDN1, ABCB5, GRIN3A, SNAP91, ADD2, MMD2, SLC27A2, GFRA1, RIPPLY1, PYGB, PRKCH,
CFTR, FBXL7, ANTXR1, SPZ1, FOXA1, ITGA1, SCG3, PRG4, FOXC1, CRCT1, FRMD4B, POU4F2, ZDHHC14, PPM1E, AGT, ARMH1, IGSF9B, AQP9, CYP4A22, RIPOR2, PLPPR5, CACNA2D1, GBP1, TFF3, OVOL3,
TRPM3, GBP2, PCDH15, USP28, C9orf50, HOXA6, CYYR1, PTPRZ1, IGHMBP2, CMKLR1, SPATA22, PAPPA2, DSC2, JPH1, PRM2, WT1, PITX3, DACH2, MSX1, SATB2, MLPH, TEK, IL36B, SLC6A3, TSSK1B,
CHMP4B, FZD7, RGS20, GABRA2, KCNE1, DNM3OS, GPR6, WIF1, SPRY3, GNG4, HSPG2, HOXC6, CASK, OR2AK2, ID2, UBTFL1, CDC26, ANKRD6, MOBP, GATA3, NPVF, SLC22A4, OXSR1, LY6G6F, FRMD3,
PRSS33, PCDH17, HS6ST2, GRM6, KCNH1, FGFR2, FGF5, ITGB2, FLG, EFNB2, KCNK4, SFTPD, MEIS1, TTC12, TMPRSS5, EBF4, RUNX3, CYP3A7, TRIM43, CHST1, FGF18, AASS, PCDHB11, RNF133, STMN3,
APOL6, ALAS2, KIF21A, PCDHGA12, SYTL4, NR4A3, KCNK15, TMEM273, SLIT2, SMR3A, TRIM61, USP9Y, EVX2, NTRK2, NRP2, NEUROG1, IHH, WNT5A, SPTA1, TRIM43B, PDZRN4, HOXB2, BHMT, CLDN15, MEIS2,
FRAS1, ZSWIM5, TPO, WNT8A, KCNQ3, NTN1, GUCY1B1, NAALAD2, ZIC2, PLPPR4, CYP2B6, HIGD1B, SERPINA5, COCH, RNASE13, SLC18A1, CXCL12, HOXB1, HOXB6, PRSS12, DMRTC1B, C5orf46, MRGPRE, GJB1, FEZF1,
C17orf58, ONECUT1, GABRA5, SAXO1, ATP1A4, GPR161, STX3, LFNG, PROZ, NAT8B, KRTAP3-2, CALCR, C1orf210, RAB9B, CD96, CTXN3, WNT9B, MAML2, RNF183, TAL2, BMI1, C3AR1, RTL1, LRIT3, HRG,
VN1R4, LRRN1, NXPE2, GVINP1, OR1E2, PCDHGB7, C1QL4, TPT1P1, MKRN2OS, EDN2, PTN, OR52N4, TRIB2, FYTTD1, SLC9A9, MGLL, LDLRAD2, TREML4, MFHAS1, CCDC110, RARRES1, KCNH8, MX2, CCN2, TMC2,
DPP4, SP8, BCL11A, SEMA6A
